GO term: establishment or maintenance of cell polarity
Species: Gallus gallus
Database: Gene Ontology annotations
Description: Any cellular process that results in the specification, formation or maintenance of anisotropic intracellular organization or cell growth patterns.
Identifier: GO:0007163
Parent terms: is a cellular process
Child terms with annotated genes: establishment or maintenance of polarity of embryonic epithelium (1); establishment of cell polarity (61); maintenance of cell polarity (5); establishment or maintenance of cytoskeleton polarity (3); establishment or maintenance of neuroblast polarity (2); establishment or maintenance of bipolar cell polarity (20); establishment or maintenance of monopolar cell polarity (8); establishment or maintenance of cell polarity regulating cell shape (3)
Aspect: biological process
Evidence codes: IBA biological aspect of ancestor; IEA electronic annotation

Genes annotated directly: involved in, IEA (7):
CRB1 DCHS1 LOC421195 PARD3 PARVA PRICKLE1 RLTPR

Genes annotated directly: involved in, IBA (12):
A0A8V0Y2Y9, A0A8V0YDX6, ANKRD6, FRY, FSCN2, KIAA1614, LOC107056274, PARD6A, RAC1, RAC2, RHOBTB1, RHOG2

Further genes annotated to more specific terms (76):
- PKHD1 (polycystic kidney and hepatic disease 1 (autosomal recessive))
- PARVG (parvin gamma)
- FRMD4B (FERM domain containing 4B)
- HTT (huntingtin)
- NDC80 (NDC80, kinetochore complex component)
- OPHN1 (oligophrenin 1)
- STK11 (serine/threonine kinase 11)
- MYO9A (myosin IXA)
- ANKFN1 (ankyrin repeat and fibronectin type III domain containing 1)
- AMOT (angiomotin)
- FERMT1 (fermitin family member 1)
- LLGL2 (LLGL2, scribble cell polarity complex component)
- RAB10 (RAB10, member RAS oncogene family)
- FBF1 (Fas binding factor 1)
- GPSM2 (G protein signaling modulator 2)
- CKAP5 (cytoskeleton associated protein 5)
- DOCK7 (dedicator of cytokinesis 7)
- ATN1 (atrophin 1)
- FRMD4A (FERM domain containing 4A)
- SCRIB (scribble planar cell polarity protein)
- RHOQ (ras homolog family member Q)
- PRKCZ (protein kinase C zeta)
- CENPA (centromere protein A)
- CDC42 (cell division cycle 42)
- SPDL1 (spindle apparatus coiled-coil protein 1)
- NUMA1 (nuclear mitotic apparatus protein 1)
- SKA3 (spindle and kinetochore associated complex subunit 3)
- MOS (v-mos Moloney murine sarcoma viral oncogene homolog)
- MTCL1 (microtubule crosslinking factor 1)
- SLC9A3R1 (SLC9A3 regulator 1)
- CRB2 (crumbs 2, cell polarity complex component)
- DLG1 (discs large MAGUK scaffold protein 1)
- ARL14 (ADP ribosylation factor like GTPase 14)
- MAPRE1 (microtubule associated protein RP/EB family member 1)
- CLASP2 (cytoplasmic linker associated protein 2)
- CCDC66 (coiled-coil domain containing 66)
- DCTN1 (dynactin subunit 1)
- ATRN (attractin)
- ENKD1 (enkurin domain containing 1)
- GPSM1 (G protein signaling modulator 1)
- NCKAP1L (NCK associated protein 1 like)
- PARVB (parvin beta)
- CDK5RAP2 (CDK5 regulatory subunit associated protein 2)
- NDEL1 (nudE neurodevelopment protein 1 like 1)
- PHLDB2 (pleckstrin homology like domain family B member 2)
- RAB11FIP2 (RAB11 family interacting protein 2)
- PARD3B (par-3 family cell polarity regulator beta)
- AMOTL2 (angiomotin like 2)
- PRKCI (protein kinase C iota)
- AQP1 (aquaporin 1)
- CRTAM (cytotoxic and regulatory T-cell molecule)
- DLL1 (delta like canonical Notch ligand 1)
- MPP5 (membrane palmitoylated protein 5)
- ANKFN1L (ankyrin repeat and fibronectin type-III domain-containing 1-like)
- RHOV (ras homolog family member V)
- MSN (moesin)
- PAFAH1B1 (platelet activating factor acetylhydrolase 1b regulatory subunit 1)
- UBXN2B (UBX domain protein 2B)
- DLG2 (discs large MAGUK scaffold protein 2)
- DLG5 (discs large MAGUK scaffold protein 5)
- NSFL1C (NSFL1 cofactor)
- LRRC7 (leucine rich repeat containing 7)
- RHOU (ras homolog family member U)
- ALPK2 (alpha kinase 2)
- LLGL1 (LLGL1, scribble cell polarity complex component)
- RHOJ (ras homolog family member J)
- EPHB1 (EPH receptor B1)
- SDCCAG8 (serologically defined colon cancer antigen 8)
- NDE1 (nudE neurodevelopment protein 1)
- SH3BP1 (SH3 domain binding protein 1)
- ITGB1 (integrin subunit beta 1)
- GJA1 (gap junction protein alpha 1)
- AMOTL1 (angiomotin like 1)
- HDAC3 (histone deacetylase 3)
- DLG3 (discs large MAGUK scaffold protein 3)
- LOC107050879 (kinesin heavy chain)
